Term: sepiapterin reductase deficiency
Species: Homo sapiens
Database: DISEASES (Jensen lab), knowledge channel; confidence from 1 to 5
Description: A dystonia characterized by sustained muscle contractions with diurnal fluctuations, axial hypotonia, oculogyric crises, delays in motor and cognitive development and severe dopamine and serotonin deficiencies that has material basis in mutation in the SPR gene on chromosome 2p resulting in sepiapterin reductase deficiency.
Identifier: DOID:0111168
Synonyms: dopa-responsive dystonia due to sepiapterin reductase deficiency; DRD due to SRD; SPR deficiency; SRD
Parent terms: is a autosomal dominant disease; is a autosomal recessive disease; is a dystonia; is a inherited metabolic disorder; is a Psychomotor Disorders

Genes annotated directly (1):
- SPR (sepiapterin reductase): confidence 5, MedlinePlus
